# CHEMBL225230

Organism: Homo sapiens
Source: DSigDB
Evidence: ChEMBL activity

Targets (4):
- CBX1 (chromobox 1): Potency 70794.6 nM
- DRD1 (dopamine receptor D1): Potency 354.8 nM
- EHMT2 (euchromatic histone lysine methyltransferase 2): Potency 1683.4 nM; Potency 1584.9 nM
- MAPT (microtubule associated protein tau): Potency 15848.9 nM; Potency 28183.8 nM; Potency 17782.8 nM
